# phosphatidylinositol-3,4-bisphosphate 4-phosphatase activity

Organism: Homo sapiens
Source: Gene Ontology annotations
Aspect: molecular function
Evidence codes: EXP inferred from experiment; IBA biological aspect of ancestor; IEA electronic annotation; TAS traceable author statement

Catalysis of the reaction: 1-phosphatidyl-1D-myo-inositol 3,4-bisphosphate + H2O = 1-phosphatidyl-1D-myo-inositol 3-phosphate + phosphate.

Genes annotated directly (2):
- INPP4A (inositol polyphosphate-4-phosphatase type I A): enables, EXP PMID:15716355; EXP PMID:20463662; TAS; IEA; 1 more
- INPP4B (inositol polyphosphate-4-phosphatase type II B): enables, EXP PMID:19647222; EXP PMID:24070612; TAS PMID:9295334; TAS; 2 more

Identifier: GO:0016316
Parent terms: is a phosphatidylinositol phosphate 4-phosphatase activity; is a phosphatidylinositol-3,4-bisphosphate phosphatase activity
